GO term: positive regulation of cytokinesis
Species: Candida albicans SC5314
Database: Gene Ontology annotations
Description: Any process that activates or increases the frequency, rate or extent of the division of the cytoplasm of a cell, and its separation into two daughter cells.
Identifier: GO:0032467
Synonyms: up regulation of cytokinesis; up-regulation of cytokinesis; upregulation of cytokinesis
Parent terms: is a regulation of cytokinesis; is a positive regulation of cell division; is a positive regulation of cell cycle process
Regulates: positively regulates cytokinesis
Child terms with annotated genes: positive regulation of mitotic cytokinesis (10); positive regulation of cytokinesis, actomyosin contractile ring assembly (1)
Aspect: biological process
Evidence codes: IBA biological aspect of ancestor

Genes annotated directly (1):
- CDC14 (phosphoprotein phosphatase): involved in, IBA

Further genes annotated to more specific terms (9):
CDC15, TEM1, MOB1, DBF2, CDC5, RGD1, CDC24, CMP1, RHO1
